microRNA set: PPIA
Species: Homo sapiens
Database: miEAA, miRTarBase mature

microRNAs (79):
hsa-miR-18a-3p hsa-miR-4662a-3p hsa-miR-509-5p hsa-miR-7978 hsa-miR-1252-5p hsa-miR-1976 hsa-miR-548v hsa-miR-6890-5p hsa-miR-548ac hsa-miR-5194 hsa-miR-876-3p hsa-miR-320b hsa-miR-6738-5p hsa-miR-6515-5p hsa-miR-197-3p hsa-miR-4668-5p hsa-miR-544b hsa-miR-455-3p hsa-miR-8059 hsa-miR-30c-1-3p hsa-miR-6880-5p hsa-miR-548z hsa-miR-186-3p hsa-miR-760 hsa-miR-651-3p
hsa-miR-17-3p hsa-miR-323a-5p hsa-miR-6830-5p hsa-miR-6812-5p hsa-miR-7847-3p hsa-miR-6737-5p hsa-miR-6782-5p hsa-miR-1-3p hsa-miR-509-3-5p hsa-miR-6819-5p hsa-miR-610 hsa-miR-3200-3p hsa-miR-6845-3p hsa-miR-548h-3p hsa-miR-548q hsa-miR-26a-5p hsa-miR-6745 hsa-miR-6797-5p hsa-miR-1184 hsa-miR-106b-5p hsa-miR-3148 hsa-miR-4299 hsa-miR-1914-3p hsa-miR-1200 hsa-miR-548bb-3p
hsa-miR-320a-3p hsa-miR-423-5p hsa-miR-6747-5p hsa-miR-6822-5p hsa-miR-608 hsa-miR-4418 hsa-miR-218-5p hsa-miR-4471 hsa-miR-18a-5p hsa-miR-363-5p hsa-miR-548at-3p hsa-miR-570-3p hsa-miR-31-3p hsa-miR-4802-3p hsa-miR-4651 hsa-miR-6068 hsa-miR-4664-5p hsa-miR-4324 hsa-miR-1226-3p hsa-miR-1249-5p hsa-miR-3907 hsa-miR-4456 hsa-miR-324-5p hsa-miR-6783-5p hsa-miR-6750-5p
hsa-miR-548d-3p hsa-miR-1307-3p hsa-miR-548ay-3p hsa-miR-342-5p
